cysteine-type exopeptidase activity
Homo sapiens, Gene Ontology annotations

Catalysis of the hydrolysis of C- or N-terminal peptide bonds in a polypeptide chain by a mechanism in which the sulfhydryl group of a cysteine residue at the active center acts as a nucleophile.

Identifier: GO:0070004
Parent terms: is a cysteine-type peptidase activity; is a exopeptidase activity
Child terms with annotated genes: cysteine-type carboxypeptidase activity (3); cysteine-type aminopeptidase activity (2)
Aspect: molecular function
Evidence codes: IDA direct assay; IEA electronic annotation

Genes annotated directly (4):
- SCRN2 (secernin 2): enables, IEA
- ATG4D (autophagy related 4D cysteine peptidase): enables, IDA (part of autophagosome assembly; has input GABARAPL2; has input MAP1LC3C; has input MAP1LC3B; has input MAP1LC3A) PMID:21177865; IDA (part of autophagosome assembly; has input MAP1LC3B; directly positively regulates phosphatidylethanolamine binding) PMID:21177865
- SCRN1 (secernin 1): enables, IEA
- SCRN3 (secernin 3): enables, IEA

Further genes annotated to more specific terms (5):
- ACTMAP (actin maturation protease)
- BLMH (bleomycin hydrolase)
- CTSZ (cathepsin Z)
- MINDY1 (MINDY lysine 48 deubiquitinase 1)
- MINDY2 (MINDY lysine 48 deubiquitinase 2)
